# C2CD5

Organism: Homo sapiens
Source: miEAA, NPInter mature

microRNAs (17):
hsa-miR-1298-5p, hsa-miR-186-3p, hsa-miR-202-3p, hsa-miR-216a-3p, hsa-miR-25-3p, hsa-miR-27b-3p, hsa-miR-31-5p, hsa-miR-320b, hsa-miR-320c, hsa-miR-320d, hsa-miR-346, hsa-miR-374a-3p, hsa-miR-374b-3p, hsa-miR-4429, hsa-miR-493-5p, hsa-miR-5590-3p, hsa-miR-615-3p
